# Tropical Calcific Pancreatitis

Organism: Homo sapiens
Source: Rat Genome Database disease ontology annotations
Evidence codes: EXP inferred from experiment; IAGP association of genotype and phenotype

Genes annotated directly (1):
- SPINK1 (serine peptidase inhibitor Kazal type 1): EXP from CTD; IAGP from ClinVar; IAGP from ClinVar PMID:10691414; 4 more | susceptibility, IAGP from OMIM

Identifier: DOID:9001027
Synonyms: TCP; Tropical Pancreatitis
Parent terms: is a chronic pancreatitis; is a calcinosis
